Staphylococcus Elongation factor Tu (Stap-coc tuf)
Therapeutic Target Database, clinical trial target

Gene: Stap-coc tuf
Synonyms: tuf; Elongation factor Tu of Staphylococcus aureus; EFTu
Class: TRAFAC class translation factor GTPase
Function: This protein promotes the GTP-dependent binding of aminoacyl-tRNA to the A-site of ribosomes during protein biosynthesis.

Drugs by highest clinical status
Phase 2: NAI-acne (modulator)
Phase 1: GE-1170A (inhibitor)
